# blastocyst development

Organism: Mus musculus
Source: Gene Ontology annotations
Aspect: biological process
Evidence codes: IDA direct assay; IEA electronic annotation; IEP expression pattern; IGI genetic interaction; IMP mutant phenotype; ISO sequence orthology; ISS sequence or structural similarity

The process whose specific outcome is the progression of the blastocyst over time, from its formation to the mature structure. The mammalian blastocyst is a hollow ball of cells containing two cell types, the inner cell mass and the trophectoderm. The blastula follows the morula and precedes the gastrula in the developmental sequence.

Genes annotated directly (40):
- Npm2 (nucleophosmin/nucleoplasmin 2): involved in, ISS; IEA; ISO
- Etv2 (ets variant 2): acts upstream of or within, IMP PMID:16630543
- Ppp1cc (protein phosphatase 1 catalytic subunit gamma): acts upstream of or within, IMP PMID:12606345
- Smarcb1 (SWI/SNF related BAF chromatin remodeling complex subunit B1): acts upstream of or within, IMP (results in development of inner cell mass) PMID:11263494; IMP (results in development of trophectoderm) PMID:11263494; IMP (results in development of inner cell mass) PMID:11313485
- Psmc4 (proteasome (prosome, macropain) 26S subunit, ATPase, 4): acts upstream of or within, IMP (results in development of embryo) PMID:10945464
- Cdx2 (caudal type homeobox 2): acts upstream of or within, IMP (results in development of trophectoderm) PMID:15788452
- Elf3 (E74-like factor 3): acts upstream of or within, IMP PMID:16630543
- Hand1 (heart and neural crest derivatives expressed 1): involved in, IEA
- Pou5f1 (POU domain, class 5, transcription factor 1): involved in, IEP PMID:21258368
- Nlrp9c (NLR family, pyrin domain containing 9C): acts upstream of or within, IGI with Nlrp9a, Nlrp9b PMID:32413845
- Dcpp1 (demilune cell and parotid protein 1): acts upstream of or within, IDA PMID:16239302
- Thoc2 (THO complex 2): acts upstream of or within, IMP PMID:24315442
- Nlrp9b (NLR family, pyrin domain containing 9B): acts upstream of or within, IGI with Nlrp9a, Nlrp9c PMID:32413845
- Bnip2 (BCL2/adenovirus E1B interacting protein 2): acts upstream of or within, IMP PMID:19117032
- Oosp1 (oocyte secreted protein 1): acts upstream of or within, IGI with Oosp3, Oosp2 PMID:32231122
- Xab2 (XPA binding protein 2): acts upstream of or within, IMP PMID:15725628
- Tgfbr3 (transforming growth factor, beta receptor III): acts upstream of or within, IDA PMID:9921650
- Hnf1b (HNF1 homeobox B): involved in, IEA
- Nek2 (NIMA (never in mitosis gene a)-related expressed kinase 2): acts upstream of or within, IMP PMID:19117032
- Emg1 (EMG1 N1-specific pseudouridine methyltransferase): acts upstream of or within, IMP PMID:20858271
- Kpna7 (karyopherin subunit alpha 7): acts upstream of or within, IMP PMID:20699224
- Hnf1a (HNF1 homeobox A): acts upstream of or within, IMP PMID:16880268 | involved in, IEA
- Tgfbr1 (transforming growth factor, beta receptor I): acts upstream of or within, IDA PMID:9921650
- Capn2 (calpain 2): acts upstream of or within, IMP (results in development of 4-8 cell stage embryo) PMID:16433929
- Med21 (mediator complex subunit 21): acts upstream of or within, IMP (results in development of embryo) PMID:10500093
- Spic (Spi-C transcription factor (Spi-1/PU.1 related)): acts upstream of or within, IMP PMID:16630543
- Psmc3 (proteasome (prosome, macropain) 26S subunit, ATPase 3): acts upstream of or within, IMP (results in development of embryo) PMID:10945464
- Hormad1 (HORMA domain containing 1): involved in, IMP PMID:21079677
- Oosp3 (oocyte secreted protein 3): acts upstream of or within, IGI with Oosp1, Oosp2 PMID:32231122
- Oosp2 (oocyte secreted protein 2): acts upstream of or within, IGI with Oosp1, Oosp3 PMID:32231122
- Eomes (eomesodermin): acts upstream of or within, IMP (results in development of trophectoderm) PMID:15788452
- G2e3 (G2/M-phase specific E3 ubiquitin ligase): acts upstream of or within, IMP (results in development of embryo) PMID:18511420
- Nasp (nuclear autoantigenic sperm protein (histone-binding)): involved in, IMP PMID:16728391
- Specc1 (sperm antigen with calponin homology and coiled-coil domains 1): acts upstream of or within, IMP PMID:34166821
- Dmbt1 (deleted in malignant brain tumors 1): acts upstream of or within, IMP (results in development of embryo) PMID:15452149
- Thoc5 (THO complex 5): acts upstream of or within, IMP PMID:24315442
- Cdk11b (cyclin dependent kinase 11B): acts upstream of or within, IMP PMID:15060143
- Dad1 (defender against cell death 1): acts upstream of or within, IMP (results in development of embryo) PMID:10748466
- N4bp2l2 (NEDD4 binding protein 2-like 2): acts upstream of or within, IMP PMID:18360097
- Nlrp9a (NLR family, pyrin domain containing 9A): acts upstream of or within, IGI with Nlrp9b, Nlrp9c PMID:32413845

Further genes annotated to more specific terms (117):
9130008F23Rik, Actl6a, Acvr1c, Ada, Akap3, Ankrd7, Arhgdig, Asf1b, Bcor, Brca2, Brd4, Bysl, Ccdc62, Ccnb1ip1, Cdh1, Chek1, Cited2, Cmtm3, Cnot1, Cnot2, Cnot3, Coprs, Cops2, Crxos, Ctr9,
Cul3, Dicer1, Esrrb, Fbll1, Foxd3, Furin, Gabpa, Gins1, Gins4, Grn, Hbegf, Hcfc1, Hopx, Hs3st6, Ints1, Junb, Kdm4c, Lats1, Lats2, Lpar6, Matr3, Mfn2, Mfng, Mxi1, Nbn,
Ncapg2, Ndel1, Ndufa2, Necab1, Nle1, Nodal, Nop2, Nr5a2, Palb2, Pbrm1, Pelo, Pemt, Phf6, Plpp4, Pnldc1, Ppp4r4, Pramel7, Prdm14, Prickle2, Prpf19, Prss28, Prss29, Ptpn18, Rad51b, Rbbp8,
Rbm46, Rpl7l1, Rrp7a, Rtf1, Rtn4, Sall4, Sbds, Setdb1, Sf3b1, Sf3b6, Skil, Slc25a34, Slc35e2, Smarca4, Smim14, Sox17, Sp1, Sp3, Srf, St8sia6, Stmn3, Suds3, Supt6, Suv39h1, Taf8,
Tbl1xr1, Tead4, Tet1, Tfap2c, Tjp1, Tm4sf1, Txnrd3, Ube2a, Ubtfl1, Uspl1, Wdr74, Zbed6, Zfp14, Zfp420, Zfp830, Zp3, Zpr1

Identifier: GO:0001824
Parent terms: is a animal gross anatomical part developmental process; part of in utero embryonic development
Child terms with annotated genes: blastocyst formation (60); blastocyst growth (30); blastocyst hatching (39)
